NCI-H810
Homo sapiens, Harmonizome dataset GDSC Cell Line Gene Expression Profiles

disease: large cell; neuroendocrine; carcinoma; non-small cell lung cancer (Cell Line Ontology, CLO_0008117)

Set type: cell line
Association: gene-cell line associations by differential expression of gene across cell lines
Measurement: gene expression by microarray

High expression (256):
GP2, SLC9D1, ZNF764, CACNA1H, PGM5, ZNF768, ADI1, KAT8, ATF6, ZNF629, CDK5RAP1, FGF12, SI, SEPHS2, CA5A, BACE1, INSM1, TUFM, PCNP, AMACR, MPC1, LSP1, KLK12, ARHGEF10L, DCUN1D2,
NDUFS1, NTHL1, SUCLG1, AGXT, AUH, NEUROG3, PPARGC1A, DDC, SLC33A1, DCTPP1, ZDHHC11, NNT, GOLGB1, ATP5F1B, VPS54, FASTKD1, SLC25A6, DVL3, F7, CCNE1, SLC18A1, BDH1, CLDN18, FBRS, RNPS1,
SLC25A12, GOT1, RNF186, NDUFB5, PSME4, BTBD3, CYCS, CERK, SYNGR3, RPRM, MSRB1, RIC8B, RNF40, UBE2I, ATP5PB, CD2BP2, PAH, SDHB, DLAT, AACS, MTX2, COX6A1, TPD52, COPG1, FKBP4,
CCT3, UNC13B, RHBDL1, PAX4, SEL1L, GRIN2C, SERGEF, TOMM70, F10, ACF, CRKL, PDCD10, MCF2L, RIMBP2, C9, AVL9, SERPINI1, ACAT1, PFKFB2, SURF2, TFCP2L1, RAPGEF4, MPC2, ZP4, PRSS1,
MRPS34, CACNB2, SCGN, GSTT2, KCNJ3, SINHCAF, NIPSNAP1, VPS45, NARS2, CCDC57, DNAJC10, HYOU1, PITRM1, AGAP1, TARS1, TRIM68, RIOX2, FFAR2, HSPA2, SCG3, PRKAB2, CHD7, CBFA2T2, MSTO1, HABP2,
EXD2, HNF4G, INA, MRPS14, NR0B2, ARFGAP3, ASCL1, RABGGTB, AVIL, HAGH, GUCY2C, ERO1B, ZNF688, ERP44, SUN1, TBC1D10B, LARP4, NPC1L1, SDF2L1, RPH3AL, NSF, TTR, KCTD13, SPAG6, AKR7A3,
CHUK, BGLAP, UBE2Q1, TM4SF5, ZNF3, SNRPB2, DNALI1, PIWIL1, TMED2, FOXA2, COBL, COX17, KLK1, SOAT1, OPA1, CD99, CPE, NEFM, CACNA1A, PLCL1, SYNJ2BP, COX10, RHOT2, SDHD, CLK2,
JAM3, AK2, DLD, PLA2G12A, SNAP25, NECAP1, SCN8A, ATRN, PLXNA2, PMM2, ANXA13, CTNND2, TMEM176A, SLC29A1, ATP5MC3, PDIA3, PRSS3P2, DNAJB9, SEC24D, ARHGEF7, NSG2, KCNH6, PDK1, RPS4Y1, C2CD5,
CHGA, RPN1, SERPINA10, CRYBA2, CDK5R2, GDAP1, SDK2, CACNA2D1, HOXD4, KCNJ6, ELAPOR1, IGFBP1, NAA35, ASNS, LRPPRC, NAALADL1, RAB11FIP3, ADCY1, LAMTOR2, TRIP13, IMPA1, POU4F2, XCL2, ST18, TFG,
RBFOX1, CPSF6, SLCO3A1, FOXD3, FBXL14, FUT1, PTPRN, LRRC31, ALDH6A1, NIPSNAP2, PRCC, MFN1, EPHX2, SSR3, AFF3, HERPUD1, RAB6B, KCNB2, CGA, TIMM17A, CUL4A, OAT, CELF3, VENTXP1, NAAA,
PCID2, DAP3, MRPL12, SPINK1, PHF8, UCHL5

Low expression (232):
FOXJ2, DDX17, RPS6KA4, RAB29, PLD1, NAB2, NUBP1, SFTPC, QSOX1, MYO9A, ZKSCAN4, NXT2, NTAN1, SHQ1, FAM111A, IL1A, DOK4, CEP68, B4GALT1, TEAD4, RALBP1, CHRNA9, TRAM2, HACL2, ACOT9,
CHSY1, PSMG2, TREX1, TBX6, ETHE1, CRTAP, RUNX1, TYMS, IER2, APLP2, CNTNAP1, RGS10, TPM4, ADPGK, VCAM1, VAPA, QRICH1, ST3GAL1, PGLS, ANXA1, MDFI, PCSK6, ZNRD2, COL6A1, PLEKHM1,
NEDD4, UTRN, GINS3, USP14, EHBP1L1, RBMS2, GNAI2, COMMD4, TSPAN14, NAGLU, RRAS, CAVIN1, HNRNPUL2, PMS2P2, GPX1, ANXA6, CHMP6, GDPD5, SCAMP2, CDH11, ADH5, SEC61A2, PPP4R1, ARMC6, FYCO1,
FGF2, HOMER2, DDX6, PLEKHO2, APOBEC3C, NBN, PRPS2, LRP4, CEP250, APEX2, YY2, CAV1, GET3, GM2A, UCN, EFR3B, OAS1, VIM, LDLRAP1, SBNO2, RARA, PPARD, RXRA, TACC1, MMD,
CLK4, TK2, G6PD, LIMS1, BUD23, PLCD1, IFITM2, ZXDB, LY6E, TRMT112, PLEC, ADORA2B, SHB, TBXA2R, PAQR4, BRF2, NAB1, EIF4H, ANKRD12, ABHD5, MSL3, TNFSF9, MAT2B, PRF1, GGPS1,
ENDOD1, COLGALT1, CARD8, RELB, ETV4, POLA1, TECR, MORF4L1, ZNF185, WNT2B, RBMS3, OSBP2, RMDN3, ITGA7, FANCE, MID1, CKLF, IP6K2, ARL6IP5, FAH, OTUB1, ETV3, KATNB1, LSM2, FOLR1,
PDP1, PSMB9, CYBRD1, KDELR3, GREM2, FRMPD1, TMSB10, LPAR3, GTPBP3, GTF2H1, OAS3, DDAH2, ITGA5, EEF1D, GPC4, IL18RAP, ROBO3, ERG, ZNF217, OSR2, PHLDA3, DERL1, ALDH1A3, PTPN2, POLB,
SYNPO, HSPB1, ASCC1, CCDC15, WDR44, IQGAP1, TMEM121, MEX3D, UBP1, HOXC8, TRIP10, SYN3, XAB2, ABHD6, PIDD1, SSX2, NFAT5, MYO7A, TMA7, DDX31, ANKRD1, ZNF446, ACTN3, SNPH, FLNA,
MAGEH1, IGL, NSDHL, VPS33B, GATM, HEMK1, JRKL, FSTL3, LSM1, HK1, RAPSN, RAB8A, ASH2L, FNTA, AMT, RPL39, ATXN1, AMDHD2, HPS5, ASL, PCK1, NOD2, PAX2, OGG1, SMPD1,
GTF2H4, SH3BGRL, IFIT5, AOX1, SPARC, IGF1R, IFI35
